Gene list: GOBP_GUANINE_METABOLIC_PROCESS
Species: Mus musculus
Database: MSigDB 2026.2.Mm, GO biological process
Description: guanine metabolic process
Exact source: GO:0046098

Members (7):
Urah, Xdh, Kdm1a, Gda, Hprt1, Uox, Urad
